# Ctla2a

Organism: Mus musculus
Source: miEAA, miRTarBase mature

microRNAs (10):
mmu-miR-3108-5p, mmu-miR-1251-5p, mmu-miR-136-5p, mmu-miR-212-5p, mmu-miR-296-3p, mmu-miR-1b-3p, mmu-miR-3100-5p, mmu-miR-1930-5p, mmu-miR-450b-3p, mmu-miR-5128
